Aplastic pubic bone
Homo sapiens, Human Phenotype Ontology gene annotations

A developmental defect characterized by lack of development of the pubis bone.

Identifier: HP:0008817
Synonyms: Absent pubic bones; Aplastic pubic bones
Parent terms: is a Aplasia/Hypoplasia of the pubic bone

Genes with this phenotype in their diseases (1):
- WNT7A (Wnt family member 7A): phocomelia, Schinzel type (OMIM:276820)
